# redox state: decreased

Organism: Saccharomyces cerevisiae S288C
Source: Saccharomyces Genome Database phenotype annotations

The balance of oxidized and reduced molecules in the cell. Respiration and various environmental factors cause formation of reactive oxygen species which can oxidize and damage cellular components.

Genes whose perturbation gives this phenotype (4):
- BUD2 (GTPase-activating protein BUD2): null, classical genetics, ~10% reduction in the mitochondrial redox state, measured as the ratio of reduced to oxidized mito-r PMID:35281729
- BUD5 (Ras family guanine nucleotide exchange factor BUD5): null, classical genetics, ~10% reduction in the mitochondrial redox state, measured as the ratio of reduced to oxidized mito-r PMID:35281729
- MFB1 (Mfb1p): null, classical genetics, reduction in the mitochondrial redox state, measured as the ratio of reduced to oxidized mito-roGFP1 PMID:26839174; null, classical genetics, 20% reduction in the mitochondrial redox state, measured as the ratio of reduced to oxidized mito-ro PMID:35281729
- RSR1 (Ras family GTPase RSR1): null, classical genetics, ~10% reduction in the mitochondrial redox state, measured as the ratio of reduced to oxidized mito-r PMID:35281729
